# Saccharopinuria

Organism: Homo sapiens
Source: Enrichr library Rare Diseases AutoRIF ARCHS4 Predictions
Set type: genes associated with a disease
Resource: https://amp.pharm.mssm.edu/geneshot/

Genes (200):
A1CF, AADAC, ABCB11, ABCB4, ABCG5, ABCG8, AC236040.1, ACO1, ACOT12, ACOX2, ACSM2A, ACSM2B, ACSM5, ACY1, ADH1A, ADH1B, ADH1C, ADH4, ADH6, AFM, AGXT, AGXT2, AKR1C4, ALB, ALDH1L1,
ALDH4A1, ALDH6A1, AMBP, ANG, ANGPTL3, AOX1, APCS, APOA5, APOC1, APOC2, APOC3, APOC4, APOC4-APOC2, APOF, APOH, ARG1, ASGR2, ASS1, AZGP1P1, BAAT, BHMT, BHMT2, C3P1, C4BPA, C5,
C6, C8A, C8B, C9, CES1, CFHR1, CFHR2, CFHR3, CFHR4, CFHR5, CMBL, CPB2, CPN2, CYB5A, CYP2A6, CYP2B6, CYP2C18, CYP2C8, CYP2C9, CYP2D6, CYP2E1, CYP2J2, CYP3A4, CYP4A11, CYP4A22,
CYP4F2, CYP7A1, CYP8B1, DAO, DIO1, DMGDH, DPYS, EHHADH, ENTPD5, EPHX1, F11, F12, F13B, F2, F7, F9, FETUB, FGA, FGB, FGL1, FMO3, FTCD, G6PC1, GATM, GBP7,
GJB1, GLDC, GLYAT, GLYATL1, GNMT, GYS2, HABP2, HAO1, HAO2, HGD, HP, HPD, HPN, HPR, HPX, HRG, HSD17B13, HSD17B4, HSD17B6, IDH1, INHBC, ITIH1, ITIH3, ITIH4, KHK,
KLKB1, KNG1, LPA, MAOB, MASP2, MAT1A, MBL2, MGST1, MTARC2, MTND4P20, NAT2, NR1H4, NR1I2, ORM1, ORM2, PAH, PC, PCK2, PGLYRP2, PIPOX, PLA2G12B, PLG, PLGLB2, PON1, PON2,
PROC, PRODH2, PSAT1, RARRES2, RBP4, RDH16, RGN, RIDA, RP11-35N6.6, RP11-400G3.5, RP4-608O15.3, RTP3, SAA4, SEC16B, SERPINA10, SERPINA11, SERPINA4, SERPINC1, SERPIND1, SHMT1, SLC10A1, SLC1A3, SLC22A1, SLC22A10, SLC22A7,
SLC25A18, SLC25A47, SLC28A1, SLC2A2, SLC30A10, SLC38A3, SLCO1B1, SULT2A1, TAT, TDO2, TF, TMPRSS6, TSKU, TST, UGP2, UGT1A1, UGT1A3, UGT1A4, UGT1A9, UGT2B10, UGT2B15, UGT2B4, UGT2B7, UROC1, VTN
